GO term: ethanolaminephosphotransferase activity
Species: Mus musculus
Database: Gene Ontology annotations
Description: Catalysis of the reaction: CDP-ethanolamine + 1,2-diacylglycerol = CMP + a phosphatidylethanolamine.
Identifier: GO:0004307
Parent terms: is a CDP-alcohol phosphatidyltransferase activity
Aspect: molecular function
Evidence codes: IBA biological aspect of ancestor; IEA electronic annotation; IMP mutant phenotype; ISO sequence orthology; ISS sequence or structural similarity

Genes annotated directly (2):
- Cept1 (choline/ethanolaminephosphotransferase 1): enables, IEA; ISS; IBA; ISO
- Selenoi (selenoprotein I): enables, IMP PMID:38582453; IEA; ISS; IBA; 1 more
